Gene set: Protein acetyltransferase complex
Species: Homo sapiens
Database: Enrichr library Jensen COMPARTMENTS
Set type: proteins located in a subcellular compartment
Resource: http://compartments.jensenlab.org/

Genes (93):
- ZZZ3 (zinc finger ZZ-type containing 3)
- TAF9B (TATA-box binding protein associated factor 9b)
- TAF5 (TATA-box binding protein associated factor 5)
- ATXN7 (ataxin 7)
- NAA16 (N-alpha-acetyltransferase 16, NatA auxiliary subunit)
- KAT5 (lysine acetyltransferase 5)
- TAF7 (TATA-box binding protein associated factor 7)
- KANSL3 (KAT8 regulatory NSL complex subunit 3)
- KAT14 (lysine acetyltransferase 14)
- MSL3 (MSL complex subunit 3)
- KAT2B (lysine acetyltransferase 2B)
- YEATS4 (YEATS domain containing 4)
- ELP1 (elongator acetyltransferase complex subunit 1)
- SUPT3H (SPT3 homolog, SAGA and STAGA complex component)
- TAF6L (TATA-box binding protein associated factor 6 like)
- ELP4 (elongator acetyltransferase complex subunit 4)
- OGT (O-linked N-acetylglucosamine (GlcNAc) transferase)
- NAA30 (N-alpha-acetyltransferase 30, NatC catalytic subunit)
- BRPF3 (bromodomain and PHD finger containing 3)
- USP22 (ubiquitin specific peptidase 22)
- MAP3K7 (mitogen-activated protein kinase kinase kinase 7)
- NAA15 (N-alpha-acetyltransferase 15, NatA auxiliary subunit)
- ING4 (inhibitor of growth family member 4)
- NAA10 (N-alpha-acetyltransferase 10, NatA catalytic subunit)
- TAF12 (TATA-box binding protein associated factor 12)
- USP51 (ubiquitin specific peptidase 51)
- TAF10 (TATA-box binding protein associated factor 10)
- MORF4L1 (mortality factor 4 like 1)
- WDR5 (WD repeat domain 5)
- MCRS1 (microspherule protein 1)
- KAT7 (lysine acetyltransferase 7)
- EPC2 (enhancer of polycomb 2)
- ELP2 (elongator acetyltransferase complex subunit 2)
- BRD8 (bromodomain containing 8)
- SUPT20H (SPT20 homolog, SAGA complex component)
- ACTB (actin beta)
- MEAF6 (MYST/Esa1 associated factor 6)
- MBIP (MAP3K12 binding inhibitory protein 1)
- NAA20 (N-alpha-acetyltransferase 20, NatB catalytic subunit)
- KANSL1 (KAT8 regulatory NSL complex subunit 1)
- PHF20 (PHD finger protein 20)
- TADA3 (transcriptional adaptor 3)
- TADA2B (transcriptional adaptor 2B)
- JADE2 (jade family PHD finger 2)
- JADE3 (jade family PHD finger 3)
- ATXN7L3 (ataxin 7 like 3)
- KAT2A (lysine acetyltransferase 2A)
- NAT16 (N-acetyltransferase 16 (putative))
- TAF9 (TATA-box binding protein associated factor 9)
- TAF6 (TATA-box binding protein associated factor 6)
- KAT6B (lysine acetyltransferase 6B)
- MRGBP (MRG domain binding protein)
- CREBBP (CREB binding lysine acetyltransferase)
- BRPF1 (bromodomain and PHD finger containing 1)
- USP34 (ubiquitin specific peptidase 34)
- RUVBL1 (RuvB like AAA ATPase 1)
- ING5 (inhibitor of growth family member 5)
- SAP130 (Sin3A associated protein 130)
- MSL1 (MSL complex subunit 1)
- POLE4 (DNA polymerase epsilon 4, accessory subunit)
- RUVBL2 (RuvB like AAA ATPase 2)
- TRRAP (transformation/transcription domain associated protein)
- KAT6A (lysine acetyltransferase 6A)
- SGF29 (SAGA complex associated factor 29)
- TADA2A (transcriptional adaptor 2A)
- KANSL1L (KAT8 regulatory NSL complex subunit 1 like)
- EP400 (E1A binding protein p400)
- MSL2 (MSL complex subunit 2)
- WDR75 (WD repeat domain 75)
- TADA1 (transcriptional adaptor 1)
- NAA35 (N-alpha-acetyltransferase 35, NatC auxiliary subunit)
- SUPT7L (SPT7 like, STAGA complex subunit gamma)
- TAF5L (TATA-box binding protein associated factor 5 like)
- ENY2 (ENY2 transcription and export complex 2 subunit)
- NAA11 (N-alpha-acetyltransferase 11, NatA catalytic subunit)
- EPC1 (enhancer of polycomb 1)
- NAA25 (N-alpha-acetyltransferase 25, NatB auxiliary subunit)
- POLE3 (DNA polymerase epsilon 3, accessory subunit)
- TAF4 (TATA-box binding protein associated factor 4)
- HCFC1 (host cell factor C1)
- EP300 (EP300 lysine acetyltransferase)
- DR1 (down-regulator of transcription 1)
- KAT8 (lysine acetyltransferase 8)
- DMAP1 (DNA methyltransferase 1 associated protein 1)
- BRD1 (bromodomain containing 1)
- JADE1 (jade family PHD finger 1)
- YEATS2 (YEATS domain containing 2)
- ING3 (inhibitor of growth family member 3)
- TAF2 (TATA-box binding protein associated factor 2)
- MORF4L2 (mortality factor 4 like 2)
- KANSL2 (KAT8 regulatory NSL complex subunit 2)
- NAA38 (N-alpha-acetyltransferase 38, NatC auxiliary subunit)
- ACTL6A (actin like 6A)
